GO term: positive regulation of protein localization to cell cortex
Species: Canis lupus familiaris
Database: Gene Ontology annotations
Description: Any process that activates or increases the frequency, rate or extent of protein localization to cell cortex.
Identifier: GO:1904778
Synonyms: positive regulation of protein localisation to cell cortex; up regulation of protein localisation to cell cortex; up regulation of protein localization to cell cortex; up-regulation of protein localisation to cell cortex; up-regulation of protein localization to cell cortex; upregulation of protein localisation to cell cortex
Parent terms: is a positive regulation of protein localization to cell periphery; is a regulation of protein localization to cell cortex
Regulates: positively regulates protein localization to cell cortex
Aspect: biological process
Evidence codes: IEA electronic annotation; ISS sequence or structural similarity

Genes annotated directly (4):
- EPB41 (erythrocyte membrane protein band 4.1): involved in, ISS
- EPB41L2 (erythrocyte membrane protein band 4.1 like 2): involved in, IEA
- GNAI1 (G protein subunit alpha i1): involved in, IEA
- NUMA1 (nuclear mitotic apparatus protein 1): involved in, IEA
